abnormal digestive secretion
Mus musculus, Mouse Genome Informatics, Mammalian Phenotype annotations of single-gene genotypes

anomaly in the production and/or release of a physiologically active substance (usually but not exclusively in liquid form) from a cell or a gland of the digestive system

Identifier: MP:0000501
Parent terms: is a abnormal digestion
Child terms with annotated genes: excessive digestive secretion (4); decreased digestive secretion (13); absent digestive secretion (1); hypochlorhydria (8); hyperchlorhydria (2); abnormal intestinal secretion (2)

Genes whose perturbation gives this phenotype (5):
- P2ry4 (pyrimidinergic receptor P2Y, G-protein coupled, 4): P2ry4<tm1Brob>/P2ry4<tm1Brob> PMID:12644577; P2ry4<tm1Brob>/Y PMID:12644577
- Gast (gastrin): Gast<tm1Lcs>/Gast<tm1Lcs> PMID:15735748; Gast<tm1Lcs>/Gast<+> PMID:9530158
- Hoxa5 (homeobox A5): Hoxa5<tm1Rob>/Hoxa5<tm1Rob> PMID:10564089
- Foxl1 (forkhead box L1): Foxl1<tm1Hfk>/Foxl1<tm1Hfk> PMID:11162636
- Pigr (polymeric immunoglobulin receptor): Pigr<tm1Fejo>/Pigr<tm1Fejo> PMID:17056558; Pigr<tm1Fejo>/Pigr<+> PMID:17056558

Further genes annotated to more specific terms (28):
Atp4a, Chrm3, Chrm5, Clic5, Cpe, Ezr, Foxq1, Gpr39, Guca2b, Hrh2, Il18, Jchain, Kcne2, Kcnq1, Lasp1, Muc1, Nos2, Prkg2, Ptgs1, Slc26a9, Slc4a2, Slc9a2, Slc9a4, Sst, Sytl2,
Tff2, Trim50, Trp73
